Organism: Homo sapiens
Source: Human Phenotype Ontology gene annotations

Genes with this phenotype in their diseases (2):
- PEX6 (peroxisomal biogenesis factor 6): Autosomal recessive spinocerebellar ataxia-blindness-deafness syndrome (ORPHA:95433, frequent)
- COCH (cochlin): autosomal dominant nonsyndromic hearing loss 9 (OMIM:601369)

Phenotype: Cochlear degeneration
Deterioration or loss of the tissues of the cochlea.
Identifier: HP:0005102
Synonyms: Progressive cochlear degeneration
Parent terms: is a Abnormal cochlea morphology
